Organism: Homo sapiens
Source: Harmonizome dataset ENCODE Transcription Factor Binding Site Profiles (part 2 of 2)
Set type: transcription factor binding site profile
Association: gene-transcription factor binding site profile associations by binding of transcription factor near transcription start site of gene in cell line
Measurement: transcription factor DNA-binding by ChIP-seq

Genes, continued:
MPC2, MPDU1, MPG, MPND, MPP1, MPPE1, MPV17L2, MPZL1, MRM3, MRNIP, MRPL12, MRPL14, MRPL18, MRPL20, MRPL21, MRPL23, MRPL24, MRPL36, MRPL37, MRPL38, MRPL39, MRPL4, MRPL40, MRPL45P2, MRPL47,
MRPL55, MRPL58, MRPS15, MRPS2, MRPS23, MRPS26, MRPS34, MRRF, MSANTD4, MSRB2, MST1P2, MTCH1, MTCH2, MTERF4, MTF1, MTFP1, MTFR1, MTFR1L, MTFR2, MTG2, MTHFD1L, MTHFD2L, MTHFR, MTHFSD, MTIF2,
MTMR12, MTMR4, MTMR8, MTMR9, MTPN, MTSS2, MTX1, MTX2, MUC1, MUTYH, MVD, MYBL2, MYC, MYCL, MYDGF, MYL12A, MYLIP, MYLK-AS1, MYO1D, MYO9A, MYOG, MZF1, MZT2A, N4BP1, N4BP2,
N4BP3, NACC1, NADK, NAGPA, NAIF1, NALF1, NAMPT, NAP1L1, NAPA, NARS1, NAT9, NBPF1, NCAPG2, NCBP1, NCBP2, NCDN, NCLN, NDOR1, NDRG1, NDST2, NDUFA13, NDUFAF3, NDUFAF8, NDUFB10, NDUFB2,
NDUFB5, NDUFB9, NDUFC2, NDUFC2-KCTD14, NDUFS3, NDUFS6, NDUFS7, NDUFV1, NDUFV3, NEAT1, NECAP1, NECAP2, NEK2, NEK8, NELFA, NELFB, NEU1, NEURL2, NEURL4, NFE2L1, NFE2L2, NFKBIB, NFYA, NFYC, NHERF1,
NIBAN1, NIPA2, NIPAL3, NME2, NME3, NMNAT1, NMRAL1, NOA1, NOC2L, NOC4L, NOD1, NOL7, NOL9, NOLC1, NOP2, NOP53, NOTUM, NOXA1, NPAS4, NPHP4, NPLOC4, NPRL3, NPTN, NPW, NR1D1,
NR1D2, NR2C2, NR2C2AP, NR4A2, NRDC, NRF1, NRROS, NRXN2, NSD2, NSD3, NSUN2, NSUN4, NT5C3A, NT5DC2, NUBP1, NUBP2, NUCB2, NUCKS1, NUDC, NUDCD3, NUDT16, NUDT18, NUDT22, NUDT3, NUF2,
NUP133, NUP153, NUP155, NUP188, NUP214, NUP35, NUP42, NUP54, NUP98, NUTF2, NXF1, NYAP1, OARD1, OCIAD1, ODAD1, ODAD4, ODC1, ODF2, ODR4, OFD1, OGDH, OGDHL, OGFOD3, OGFR, OLFM2,
OPLAH, ORAI2, OS9, OSBP, OSBPL11, OSBPL3, OSBPL7, OSBPL8, OSGIN1, OST4, OSTM1, OTUB1, OTUD3, OXA1L, OXLD1, OXNAD1, OXTR, P2RX6, P2RX6P, P2RY1, P3H1, P4HA1, P4HB, PA2G4, PABPC1,
PABPC1L, PABPC4, PABPN1, PACC1, PACRG, PAGR1, PAIP1, PALB2, PANK2, PAPSS1, PAQR3, PARD6B, PARP12, PARP16, PARP3, PARP6, PARS2, PAXBP1-AS1, PAXIP1, PCBD1, PCBD2, PCED1A, PCGF1, PCID2, PCNA-AS1,
PCNT, PCNX2, PCOTH, PCSK4, PCYOX1, PCYT2, PDAP1, PDCD2, PDCD5, PDCD6IP, PDCL3, PDE4A, PDE4DIP, PDE7A, PDE8A, PDF, PDIA4, PDIK1L, PDLIM5, PDPR, PDS5A, PDSS1, PDXDC1, PEDS1, PEDS1-UBE2V1,
PEF1, PER3, PERP, PET100, PEX1, PEX10, PEX11G, PEX12, PEX14, PEX3, PEX6, PEX7, PFKL, PGAP2, PGAP6, PGD, PGLS, PGP, PHAF1, PHAX, PHB2, PHC3, PHF12, PHF19, PHF6,
PHF7, PHLPP1, PHOSPHO2, PHOSPHO2-KLHL23, PHPT1, PI4KA, PIAS2, PIAS3, PIAS4, PIDD1, PIERCE1, PIEZO1, PIGF, PIGG, PIGP, PIGU, PIGV, PIGX, PIGZ, PIH1D1, PIK3C3, PIK3CA, PIN1, PINK1, PIP4K2C,
PITPNM1, PJVK, PKD2L2, PKIG, PKN2, PKN3, PKP3, PKP4, PLA2G15, PLAGL2, PLBD2, PLCB3, PLCG2, PLD3, PLEKHA3, PLEKHA8, PLEKHG4, PLEKHJ1, PLEKHM2, PLEKHN1, PLGRKT, PLIN3, PLIN5, PLOD3, PLPBP,
PMS2P3, PNISR, PNKP, PNPLA2, PNRC2, PODNL1, PODXL, POFUT1, POFUT4, POLD1, POLDIP2, POLE, POLG, POLH, POLI, POLR1B, POLR1D, POLR2B, POLR2I, POLR2L, POLR2M, POLR3B, POLR3C, POLR3D, POLR3G,
POLRMT, POM121C, POMK, POP7, POU2F1, PPARD, PPDPF, PPFIA1, PPIA, PPIF, PPIL1, PPIL2, PPIL4, PPIL6, PPM1B, PPM1F, PPM1G, PPME1, PPOX, PPP1CA, PPP1CB, PPP1R12B, PPP1R12C, PPP1R14B, PPP1R3E,
PPP1R8, PPP2CA, PPP2R1A, PPP2R3B, PPP2R3C, PPP2R5A, PPP2R5E, PPP3CB, PPP6R1, PPT1, PRADC1, PRAME, PRC1, PRCC, PRDM4, PRDX1, PRDX2, PRDX5, PRDX6, PREB, PREPL, PRIM1, PRKAB1, PRKACA, PRKAG1,
PRKAR1A, PRKAR1B, PRKAR2B, PRKCQ, PRKN, PRKRA, PRKRIP1, PRMT2, PRMT3, PROB1, PROCA1, PRORP, PRORSD1P, PROSER2, PRPF38B, PRPF6, PRPSAP1, PRR14, PRRC2C, PRSS27, PRXL2B, PSAT1, PSCA, PSMA4, PSMB1,
PSMB5, PSMC3, PSMC4, PSMD10, PSMD14, PSMD3, PSMD5, PSMD6, PSMD8, PSME3, PSMG1, PSTPIP2, PTBP1, PTBP3, PTCD1, PTDSS2, PTER, PTGDS, PTGES3, PTK2B, PTMS, PTOV1, PTPDC1, PTPN11, PTPN23,
PTPN4, PTPRU, PTRH1, PTRHD1, PTTG1IP, PUF60, PUM1, PURB, PUS7, PUSL1, PXMP2, PXT1, PYCR2, PYDC1, PYGO2, QKI, QPCTL, QRFP, QRSL1, QSOX1, QTRT1, QTRT2, RAB11B, RAB11FIP2, RAB19,
RAB1A, RAB23, RAB31, RAB32, RAB36, RAB40C, RAB6A, RABGAP1L, RACGAP1, RAD1, RAD17, RAD23A, RAD50, RAD51C, RAD9A, RADIL, RAF1, RALB, RALBP1, RALGAPB, RALGDS, RANBP1, RANBP10, RANBP2, RASIP1,
RAVER1, RBAK, RBAK-RBAKDN, RBBP4, RBBP6, RBCK1, RBFOX2, RBM12, RBM15, RBM15B, RBM17, RBM18, RBM19, RBM28, RBM33, RBM34, RBM39, RBM45, RBM48, RCAN1, RCBTB1, RCC1L, RCCD1, RCE1, RCN3,
RCOR2, RCSD1, RECQL5, REEP6, RELA, REPIN1, RER1, RETREG3, REV1, RFC2, RFC5, RFFL, RFT1, RFWD3, RFX1, RFX2, RFXANK, RGL1, RGL2, RGP1, RGS2, RGS5, RGS9BP, RHBDD2, RHOT2,
RHPN1, RHPN1-AS1, RIC8A, RIF1, RILP, RINT1, RIOK3, RLF, RMC1, RMND1, RNASEH2C, RND2, RNF11, RNF115, RNF125, RNF138, RNF139, RNF141, RNF166, RNF168, RNF20, RNF24, RNF32, RNF32-DT, RNF34,
RNF44, RNH1, RNMT, RNPEP, RNPS1, ROPN1L, ROR2, RPA1, RPA2, RPL10A, RPL11, RPL12, RPL13A, RPL13AP5, RPL18, RPL18A, RPL26L1, RPL27, RPL29, RPL32, RPL32P3, RPL35, RPL36, RPL37, RPLP2,
RPP25, RPP40, RPS11, RPS12, RPS13, RPS15A, RPS17, RPS19, RPS19BP1, RPS2, RPS20, RPS21, RPS26, RPS27L, RPS5, RPS6KA4, RPS6KB1, RPS6KC1, RPS7, RPS8, RPUSD1, RRAGC, RRAS, RRM1, RRP1,
RRP1B, RRP36, RRP8, RRP9, RSAD1, RSBN1, RSBN1L, RSF1, RSL1D1, RSL24D1, RSPH1, RSPH14, RSPH3, RSRC1, RSU1, RTF1, RTL10, RTL8A, RTN4IP1, RTN4R, RUFY1, RUFY2, RUNDC1, RUSC1-AS1, RUVBL2,
RWDD3, S100A13, S100A4, S100PBP, SACK1D, SACK1G, SACM1L, SAE1, SAFB, SAFB2, SAMD10, SAMD4B, SAMD8, SAMHD1, SAMM50, SAP30BP, SAPCD2, SAR1B, SART3, SASS6, SAXO6, SBDSP1, SCAF1, SCAF11, SCAF4,
SCAF8, SCAMP4, SCAND1, SCAP, SCFD2, SCMH1, SCN9A, SCNN1G, SCRIB, SCRT1, SCYL3, SDCCAG8, SDE2, SDF2L1, SDF4, SDHAF1, SDHAF3, SDHAP2, SEC14L5, SEC16A, SEC23B, SEC23IP, SEC24B, SEC24B-AS1, SEC31A,
SEH1L, SELENOK, SELENOS, SEM1, SEMA7A, SENP5, SEPT5-GP1BB, SEPTIN5, SEPTIN7, SEPTIN7P9, SERAC1, SERINC5, SESN2, SETD2, SETD6, SETD9, SETMAR, SEZ6L2, SF1, SF3A2, SF3A3, SF3B2, SF3B4, SF3B5, SFPQ,
SFSWAP, SFT2D1, SFXN1, SGK3, SGMS1, SGO1, SGPL1, SGTA, SH2B2, SH2D4B, SH3BGR, SH3BGRL3, SH3GL1, SH3GLB1, SHARPIN, SHLD1, SHOC2, SHPK, SHPRH, SHROOM1, SIK1, SIK3, SIPA1L3, SIRT1, SIRT2,
SIRT6, SIRT7, SIVA1, SKAP2, SKI, SKIC8, SKP2, SLAIN2, SLBP, SLC12A2, SLC12A4, SLC16A1, SLC17A5, SLC22A5, SLC25A1, SLC25A10, SLC25A20, SLC25A22, SLC25A25, SLC25A3, SLC25A33, SLC25A4, SLC25A40, SLC25A44, SLC25A51,
SLC25A6, SLC26A2, SLC26A6, SLC27A4, SLC29A1, SLC2A5, SLC30A1, SLC30A9, SLC31A2, SLC33A1, SLC33A2, SLC35A3, SLC35A4, SLC35B2, SLC35B4, SLC35C1, SLC35E2B, SLC35E3, SLC37A3, SLC38A1, SLC38A10, SLC38A12, SLC38A2, SLC38A6, SLC38A7,
SLC38A9, SLC39A13, SLC39A14, SLC39A9, SLC3A2, SLC44A1, SLC49A3, SLC4A2, SLC52A2, SLC5A6, SLC66A1, SLC66A3, SLC68A1, SLC6A6, SLC7A5P2, SLC7A6, SLC9A1, SLC9A3-OT1, SLC9A8, SLF2, SLMAP, SLTM, SLX4IP, SLX9, SMAD5,
SMAD6, SMARCA4, SMARCC1, SMARCD1, SMCHD1, SMCR8, SMG5, SMIM11, SMIM13, SMIM14, SMIM29, SMPD2, SMURF2, SMYD3, SMYD4, SNAP25, SNAP29, SNAP47, SNAPC2, SNAPC4, SNAPIN, SND1, SNHG1, SNHG11, SNHG12,
SNHG7, SNHG9, SNIP1, SNORA13, SNORA16A, SNORA17A, SNORA17B, SNORA38, SNORA44, SNORA52, SNORA61, SNORA64, SNORA71D, SNORA71E, SNORA78, SNORA7A, SNORA80B, SNORD101, SNORD25, SNORD26, SNORD27, SNORD28, SNORD35B, SNORD46, SNORD54,
SNORD55, SNRNP35, SNRNP70, SNRPD2, SNRPG, SNX17, SNX18, SNX33, SNX5, SNX8, SNX9, SOAT1, SOCS2, SOCS3, SOCS5, SOD1, SORBS1, SORT1, SP2, SP9, SPACA5, SPACA9, SPAG9, SPATA2L, SPATA33,
SPCS1, SPCS2, SPG21, SPHK1, SPHK2, SPMIP4, SPNS1, SPPL3, SPRED1, SPRYD3, SPRYD4, SPSB2, SPSB3, SRCAP, SRD5A1, SREK1, SRM, SRP68, SRP9, SRPK2, SRPRA, SRRM1, SRRM3, SRRT, SRSF2,
SRSF4, SRSF8, SSB, SSBP2, SSBP3, SSNA1, SSR1, SSR4P1, SSU72, ST3GAL4, ST3GAL5, ST7, ST7-AS1, ST7-OT4, STAM2, STARD10, STARD3, STARD9, STIL, STIP1, STK10, STK11, STK38, STK39, STK40,
STMN1, STMN3, STOML1, STPG1, STRADB, STRBP, STRIP1, STRIP2, STT3B, STUB1, STX10, STX16, STX16-NPEPL1, STX4, STX5, STX6, STXBP2, STXBP3, SUGP1, SUGP2, SUMF1, SUMO3, SUPT20H, SUPT3H, SUPT4H1,
SUPT5H, SUV39H2, SVBP, SWI5, SYN1, SYNGAP1, SYNGR2, SYNGR3, SYNGR4, SYNJ1, SYNJ2, SYNRG, SYPL1, SYS1, SYS1-DBNDD2, SYT5, SZRD1, TAB3, TADA3, TAF1C, TAF3, TAF5L, TAF8, TAF9, TAMM41,
TANGO2, TAOK1, TAPT1, TARBP1, TARBP2, TARS3, TAS1R1, TATDN1, TATDN2, TAX1BP1, TBC1D13, TBC1D14, TBC1D17, TBC1D2, TBC1D22B, TBC1D24, TBC1D4, TBC1D7, TBCB, TBCCD1, TBCD, TBK1, TBL2, TBL3, TBP,
TBX1, TBXAS1, TCAIM, TCEA1, TCEANC2, TCF15, TCIRG1, TCP1, TECPR1, TEDC1, TENT4A, TENT5C, TEPSIN, TEX14, TEX30, TFAP4, TFEB, TGS1, THAP1, THAP3, THAP5, THAP7, THAP7-AS1, THAP8, THBS3,
THOC1, THOC6, THOP1, THRB, THSD1P1, TIGD5, TIGD6, TIGD7, TIMM10B, TIMM13, TIMMDC1, TJP1, TLCD1, TLCD4-RWDD3, TLE3, TLE6, TLK2, TLNRD1, TLR5, TM4SF19, TM4SF19-DYNLT2B, TM7SF2, TM9SF1, TM9SF4, TMA16,
TMA7, TMBIM4, TMCC2, TMED10, TMED4, TMED5, TMEM101, TMEM116, TMEM120B, TMEM127, TMEM131, TMEM143, TMEM14B, TMEM161B, TMEM165, TMEM167A, TMEM167B, TMEM17, TMEM170A, TMEM170B, TMEM175, TMEM179B, TMEM181, TMEM187, TMEM191A,
TMEM201, TMEM203, TMEM217, TMEM219, TMEM222, TMEM242, TMEM245, TMEM248, TMEM250, TMEM267, TMEM278, TMEM33, TMEM39B, TMEM41A, TMEM52, TMEM53, TMEM59, TMEM63B, TMEM68, TMEM69, TMEM79, TMEM9, TMEM94, TMPO, TMPPE,
TNFAIP1, TNKS, TNNI3, TNPO1, TOE1, TOLLIP, TOMM40, TOMM40L, TOP1MT, TOP3A, TOP3B, TOPORS, TOR1A, TOR1AIP1, TOR1B, TOR2A, TP53, TP53I3, TPD52L2, TPGS1, TPK1, TPPP, TPR, TPRG1L, TPST1,
TPT1, TPTEP1, TRA2B, TRADD, TRAF2, TRAF4, TRAFD1, TRAK2, TRAPPC10, TRAPPC12, TRAPPC13, TRAPPC14, TRAPPC2, TRAPPC2L, TRAPPC3, TRAPPC8, TRDMT1, TRIAP1, TRIM11, TRIM23, TRIM24, TRIM28, TRIM35, TRIM37, TRIM4,
TRIM52, TRIM58, TRIM72, TRIP13, TRIP4, TRIP6, TRIR, TRIT1, TRMT1, TRMT112, TRMT13, TRMT2A, TRMT44, TRMT5, TRMT61B, TRMU, TRNAU1AP, TRPC1, TRPM7, TRPT1, TRRAP, TRUB2, TSC22D4, TSEN34, TSEN54,
TSLIG1, TSLIG3A, TSN, TSNAXIP1, TSPAN14, TSPAN17, TSPAN3, TSPAN4, TSPYL1, TSPYL4, TSR3, TSSK6, TSTD2, TTBK2, TTC12, TTC13, TTC16, TTC21A, TTC23L, TTC3, TTC31, TTC9C, TTI2, TTLL11, TTPAL,
TUBA1B, TUBB2A, TUBB4B, TUBB6, TUBD1, TUBG1, TUBGCP6, TUFM, TUT4, TVP23B, TXNDC15, TXNL4B, TXNRD2, TYMS, TYMSOS, TYW1B, TYW2, TYW5, UBA52, UBAC1, UBAP2, UBE2B, UBE2D2, UBE2D4, UBE2H,
UBE2J2, UBE2L3, UBE2M, UBE2Q1, UBE2S, UBE2V2, UBE3A, UBE3C, UBE4B, UBL7, UBN1, UBN2, UBOX5, UBQLN1, UBQLN4, UBR3, UBTD1, UBXN1, UFC1, UFD1, UGCG, ULBP1, ULK4, UNC5B, UNKL,
UPF1, UPF2, UQCC5, UQCC6, URB1, URB1-DT, URB2, URGCP, USE1, USF1, USP10, USP14, USP16, USP19, USP20, USP21, USP24, USP31, USP32, USP33, USP36, USP42, USP47, USP48, USP6NL,
USP9X, USPL1, UTP25, UTP4, UVRAG, UVSSA, VAMP4, VANGL2, VAPA, VAPB, VASN, VCPKMT, VDAC2, VDAC3, VGF, VHL, VILL, VIRMA, VKORC1, VMA12, VMA21, VMA22, VPS13C, VPS13D, VPS16,
VPS18, VPS26A, VPS33A, VPS35L, VPS37D, VPS4B, VPS50, VPS9D1, VRK2, VSIG10L, VTA1, WAC, WASF2, WASHC2A, WASHC2C, WDR13, WDR18, WDR20, WDR27, WDR3, WDR36, WDR37, WDR4, WDR41, WDR47,
WDR53, WDR54, WDR62, WDR7, WDR70, WDR73, WDR74, WDR87, WDSUB1, WFDC3, WHAMM, WHRN, WIPI1, WRAP53, WRNIP1, WSCD2, XAB2, XBP1, XKR9, XPO5, XPOT, XRCC4, XRN1, XRRA1, XYLB,
YAE1, YARS1, YARS2, YDJC, YIF1A, YJU2B, YKT6, YME1L1, YOD1, YPEL1, YRDC, YTHDC2, YTHDF1, YTHDF2, YTHDF3, ZBED11, ZBED6, ZBTB11, ZBTB14, ZBTB16, ZBTB17, ZBTB2, ZBTB21, ZBTB33, ZBTB34,
ZBTB39, ZBTB40, ZBTB42, ZBTB45, ZBTB49, ZBTB7A, ZC3H11A, ZC3H12A, ZC3H18, ZC3H3, ZC3H8, ZCCHC2, ZCCHC24, ZCCHC3, ZCCHC4, ZCCHC7, ZCCHC9, ZDHHC1, ZDHHC14, ZDHHC3, ZDHHC7, ZDHHC8, ZFP36, ZFPL1, ZFR,
ZFYVE9, ZGPAT, ZHX1, ZHX1-C8orf76, ZKSCAN2, ZKSCAN8, ZMAT2, ZMAT3, ZMIZ1, ZMPSTE24, ZMYM2, ZMYND19, ZNF10, ZNF12, ZNF160, ZNF175, ZNF180, ZNF181, ZNF182, ZNF184, ZNF2, ZNF252P, ZNF252P-AS1, ZNF26, ZNF266,
ZNF276, ZNF280B, ZNF280D, ZNF281, ZNF282, ZNF292, ZNF3, ZNF318, ZNF32, ZNF322, ZNF326, ZNF331, ZNF33A, ZNF341, ZNF346, ZNF35, ZNF367, ZNF384, ZNF398, ZNF408, ZNF41, ZNF410, ZNF425, ZNF428, ZNF436,
ZNF436-AS1, ZNF445, ZNF446, ZNF467, ZNF48, ZNF484, ZNF487, ZNF497, ZNF501, ZNF507, ZNF524, ZNF576, ZNF579, ZNF583, ZNF585A, ZNF585B, ZNF586, ZNF593, ZNF598, ZNF600, ZNF621, ZNF624, ZNF630, ZNF638, ZNF639,
ZNF655, ZNF665, ZNF684, ZNF687, ZNF688, ZNF689, ZNF692, ZNF695, ZNF70, ZNF703, ZNF706, ZNF721, ZNF74, ZNF740, ZNF746, ZNF747, ZNF75A, ZNF764, ZNF767P, ZNF77, ZNF770, ZNF775, ZNF777, ZNF785, ZNF786,
ZNF787, ZNF789, ZNF79, ZNF792, ZNF8, ZNF800, ZNF81, ZNF815P, ZNF821, ZNF862, ZNHIT1, ZNHIT2, ZNRD2, ZNRF2P1, ZSCAN2, ZSCAN20, ZSCAN22, ZSWIM4, ZSWIM8, ZYX, ZZZ3

Set: THAP1_K562_hg19_1
